Organism: Homo sapiens
Source: Enrichr library Rummagene signatures
Set type: gene sets mined from supplementary tables of open-access papers
Resource: https://rummagene.com/

Labelled up (377):
CA2 CRISPLD2 NEGR1 ANGPTL4 CSGALNACT1 STON1 SAMD5 NANOS1 RAMP1 GK5 NPY2R FBLN5 CXCL6 ETV1 ABLIM3 EFNB2 CDKN1C HRH1 MT2A PTGER4 CDO1 TLE2 PRICKLE2 COL3A1 KLF15
PLXND1 WASF3 PCDH9 PIP WFDC1 TMTC1 ADSS1 RSPO1 EVI2B DUSP4 MCTP1 SELENOP IFI44L WSB1 ENPP5 DUSP6 TNS3 MGP IGFBP5 VMO1 NFKBIA MAP2K6 PTGER2 COLGALT2 KCNJ15
GMPR NAV2 TMEM100 PPL ITGBL1 CMTM8 REPS2 CCN5 EMP1 TRNP1 SLC46A3 TENT5B PLA2R1 KIAA0040 SLPI HP TM4SF20 C3 DSEL SLIT3 PROSER2 KLHL29 CLEC3B PELO ABCA6
PDE1A FKBP5 ELN YPEL2 SVEP1 SMARCD2 COMP SMOC1 HIPK2 PLXNA2 PPARG SIX1 KCNK6 SPIDR SPON1 ACSL1 COL4A4 CMKLR1 COL4A5 CTNNB1 APCDD1 TMEM164 NOG SCG2 RGMA
SLC44A1 ZEB1 PRELP GCHFR TSC22D3 CFH ITGB5 CNTN3 GLUL SLC40A1 S100A4 IMPA2 UCP2 SFRP1 TMEM178A JADE2 TNFRSF21 IRS2 CCDC3 FBLN2 SERPINF1 CCDC68 EGR2 CFD IL1R1
INMT NID2 CCDC69 PDGFRL LAMA2 DPT A2M STMN2 NEBL CXCL5 GGT5 NFIA CFHR1 INSIG1 IKZF2 HCK GAS7 LEP COL8A1 ENDOD1 SLC7A2 DCN ZBTB16 ZFP36L1 INHBB
MAOB ALDH6A1 ITGA10 AXIN2 APOD CORIN SAMHD1 AKR1C1 ECRG4 CXCL2 CXCL1 SELENBP1 SCNN1A CLCN4 CCND3 FRZB PER1 ARHGEF19 MMP28 RERG IL27RA ADGRG2 CFHR2 ANGPT1 MAP3K5
ASPN HIF3A DMPK ISM1 BMP6 FAIM PRR15 RASD1 PDE4D CXCL3 RGCC CALCOCO2 SLC38A4 LMCD1 GEM COL12A1 PDGFD FBN2 SPRY4 SORBS1 EPHX1 AKR1C2 PTGFR DNAJC6 C7
GPD1L STON1-GTF2A1L KCNB1 PPP1R14A COL8A2 IFITM3 AKR1C3 FRMD4B CFLAR SNED1 EYA1 IFITM1 COL10A1 ST6GAL1 KCNK15 PPTC7 MYO16 PF4 ARHGEF28 EGR1 PF4V1 COL11A1 CACNB2 EPHB6 TACSTD2
SRPX FIBIN SERTAD4 SMOC2 PHKA1 SYNE2 NPAS2 LEPR MFAP4 TSPAN18 ARRDC2 CAMK2N1 CPM CTSK EPHA3 TNFAIP6 OLFML2A FBLN1 MYO1D CXCL16 COL6A2 S1PR3 ADH1A STEAP4 DUSP23
LDLRAD3 HPR IGSF3 ANKRD35 MORF4L2 ARMC8 EVA1C ACAN IL1R2 SORT1 NID1 RAB11FIP1 KLF5 CKB CSPG4 ADAMTS9 HSD11B1 EFHD1 IRAG1 ECM2 ADARB1 ABCA8 ATP6V0A2 HOPX CEBPD
ART3 MAN1C1 TIMP4 UGP2 UPP1 CHST2 TBC1D8 LRIG3 PROS1 CIDEC CILP2 FZD4 COL5A3 RGS2 FPR1 THBS1 FAM107A IGFBP2 PTGS1 LRRC8B TSPAN8 FZD5 ENPP4 DDIT4L OSBPL5
LNX1 LPAR6 ZFP36 FGF7 KAZALD1 LIFR AGTR1 MMP19 NTRK2 CRLF1 MATN3 ADCY3 SERPINA3 SCARA5 PIK3R1 SPRY1 SLC26A6 REV3L MME PAG1 FMOD ALDOC ADH1B NR2F1 MEGF10
GALNT15 VIT CCL20 DUSP1 ANGPTL1 AOX1 SPARCL1 MT1X NKAIN2 APOB TMEM204 SUSD2 PTGDS RORA B3GNT5 COL15A1 GAS1 RIPOR3 NOX4 OMD C1R SH3RF3 FMO3 KCNE4 PCSK5
COXFA4L2 COL7A1 CD14 FOXO1 AKR1C4 GPM6B TUBB2B C5 TASP1 CADM3 PRKAR2B FGD4 B3GALT2 CHST7 CCL2 CD82 HIVEP3 NPR3 OGN ADH1C THRB NSMF ABCC3 FOS AFAP1L1
RNF144A MAOA

Set: PMC6344081-elife-40364-supp1.xlsx-10days Up 1 5fold-Symbol
Study: PMC6344081
